microRNA set: GO0000188 inactivation of mapk activity
Species: Homo sapiens
Database: miEAA, miRWalk GO mature

microRNAs (52):
hsa-let-7c-5p, hsa-let-7e-3p, hsa-let-7e-5p, hsa-let-7f-5p, hsa-let-7i-5p, hsa-miR-101-3p, hsa-miR-103a-3p, hsa-miR-106a-5p, hsa-miR-10a-5p, hsa-miR-122-5p, hsa-miR-124-3p, hsa-miR-125a-5p, hsa-miR-125b-5p, hsa-miR-126-3p, hsa-miR-130b-3p, hsa-miR-132-3p, hsa-miR-133a-3p, hsa-miR-16-5p, hsa-miR-17-3p, hsa-miR-17-5p, hsa-miR-181a-5p, hsa-miR-186-5p, hsa-miR-192-5p, hsa-miR-193b-3p, hsa-miR-196b-5p,
hsa-miR-197-3p, hsa-miR-199a-5p, hsa-miR-20a-5p, hsa-miR-21-5p, hsa-miR-222-3p, hsa-miR-24-2-5p, hsa-miR-26b-5p, hsa-miR-27a-3p, hsa-miR-27b-3p, hsa-miR-29b-3p, hsa-miR-320a-3p, hsa-miR-335-5p, hsa-miR-340-3p, hsa-miR-34b-5p, hsa-miR-34c-5p, hsa-miR-361-5p, hsa-miR-375-3p, hsa-miR-421, hsa-miR-423-3p, hsa-miR-505-3p, hsa-miR-505-5p, hsa-miR-7-5p, hsa-miR-760, hsa-miR-92a-3p, hsa-miR-93-5p,
hsa-miR-941, hsa-miR-98-5p
